Dmrt1
Mus musculus (genes given as human orthologs), Harmonizome dataset JASPAR Predicted Mouse Transcription Factor Targets 2025

doublesex and mab-3 related transcription factor 1. This gene is found in a cluster with two other members of the gene family, having in common a zinc finger-like DNA-binding motif (DM domain). The DM domain is an ancient, conserved component of the vertebrate sex-determining pathway that is also a key regulator of male development in flies and nematodes. This gene exhibits a gonad-specific and sexually dimorphic expression pattern. Defective testicular development and XY feminization occur when this gene is hemizygous. [provided by RefSeq, Jul 2008] (NCBI Entrez Gene Database, 1761)

Link: https://ncbi.nlm.nih.gov/gene/50796
Set type: transcription factor
Association: target gene-transcription factor associations predicted using known transcription factor binding site motifs
Measurement: association by computational motif search

Genes (2339):
SYCP3, SPIN2B, PRAMEF7, VN1R5, DEFA6, ZNF34, OR5P2, PRL, OR4C15, ALYREF, OR5B3, OR8K3, OR4A16, OR8G5, CLDN34, TAS2R14, RBMY1D, MRGPRX1, IFNA7, EIF1AY, SSX4B, ZNF429, OR2AG2, GBP6, OR5AC2,
HSD3B1, KLK1, OR4B1, SPOP, RNASE3, SERPINB9, MAGEA10, H2AL3, CLEC2D, KLRC1, H2BC13, TAS2R10, CSTA, POTEA, OR14C36, FAM9B, FPR2, SLCO1A2, OR14A2, OR5M9, PCDHB5, KRTAP4-5, OR4C11, OR4X2, OR8H3,
CYP3A5, OR5H15, OR5D3, MSANTD5, OR2T5, CHIA, OR10AG1, OR10A3, TRIM5, SLC22A9, SERPINB3, OR5D18, OR5AN1, BCL2A1, LY6S, OR5T2, SULT2A1, PRSS2, OR4C16, PCDHB4, ZNF780A, S100A9, CCL21, SIRPB1, OR7E24,
OR7D4, BTNL2, PHF11, OR10Q1, REG1B, OR7G1, RNF7, OR5K3, KRTAP4-3, MAGEB6, AADACL4, SERPINA3, OR52N2, OR2T7, ECI2, SPATA31F1, H4C15, APOL3, OR5AL1, CYP2A7, OR5K2, OR9I1, FBXW12, CRISP3, OR2L13,
OR5T3, OAS1, NLRP4, SMPDL3A, RDH16, CAVIN4, OR10W1, OR4K15, OR6C70, OR51F1, PCDHA4, OR5D14, OR5B12, OXNAD1, OR4F17, SLC48A1, KRTAP10-11, OR4C46, OR10A2, ARLN, OR7G2, H2AB2, ADAM20, ERMARD, ANG,
OR5W2, NNT, OR5L1, MS4A6A, OR8K5, PRR23B, OR5P3, SLC60A2, CLEC4C, PIGM, TAAR8, OR52R1, NSUN5, ITK, OR2A1, TAS2R13, AEBP2, CSRP1, KIR2DL4, CASK, OMD, CYLC1, SNTN, VN1R4, MNDA,
OR2H1, RPL29, LZTS1, KDM4C, KNG1, OR56A4, PDCL, OR1N1, CD300LF, OR7G3, ZNF583, PIK3IP1, NFU1, ZNF775, OR8D1, KLRB1, CYP4F12, FABP12, VSIG1, DNAAF6, TRIM43B, RGS18, TCL1B, LCE5A, MICA,
H2AC4, OR10G9, DPEP2, UGT3A2, SRL, RPLP1, OR11H7, RPL36AL, CELA3A, ZNF845, PCDHB15, SELENOK, RPS6KA3, DDX18, ANKRD37, CCL23, OR8G3, PCDHB16, PCDHGA1, FBXO43, LPA, SLFN12L, CDH19, GRB10, UBE2Q2,
METAP2, TTC5, GCNT3, CATSPERE, ZNF239, OR4C6, H2BC4, MMRN1, BCL11B, VWA5A, OR9K2, TUT7, LOC112694756, SRP54, ZNF724, SPRR3, DYNLT2, OR8B12, PCDHGB5, CES2, SLC7A13, SMIM26, OR6C3, AP5M1, TPPP2,
MMP1, PPP1R2B, SERPINB6, LOC107987479, DMD, FAM32A, VPS72, CCDC70, SUCLG1, NSUN3, RIMBP2, GZMB, CCNT1, SPMIP11, OR5F1, OR4D10, CDC5L, SAMD7, MBD4, IRF9, DRC11L, ARPC1B, OR10H2, UQCRC1, SLC7A8,
AOC1, ITGA10, OGT, OR2AK2, OR1M1, HBQ1, UGT1A6, SLC25A21, AKR1B10, GSDMA, MRPS35, PSMC1, OR10G3, FAM186A, DEFB4B, SCARB2, RNASEH1, MPZL2, GPR34, GBP5, PNMA8B, TCHH, EQTN, UTP23, LRP10,
NEK10, RPAP2, PRRG4, VSTM4, AGMAT, POU2AF2, UBL4A, TP53RK, USP9Y, LDB2, PPP4R3C, QRFPR, DOK5, HAO2, OXSM, CLDND2, CD36, SAMD8, ZNF286A, MSR1, CIROZ, ASB11, OR8D2, MPZ, SP9,
OR51B6, SPOCK3, GNPDA1, DNAJC18, CEP135, OR4C12, ZNF219, DEFB105B, USF1, LLGL1, COLEC12, SERPINA7, STK24, OR56A3, ALAS2, LGI4, F12, OR13C8, OR2W1, HSPE1, PIK3CG, DALRD3, SOAT2, INS, CCL8,
DGKB, FMNL3, LETM2, ZNF566, POLR1A, PRR19, CHAF1A, CXXC1, CNGB3, EIF4A3, IVD, CUL1, MINAR2, AKAP9, GCLC, TMPRSS11D, PRPS1L1, USP40, TAS2R46, OR8A1, CES1, RTP4, POT1, CRISP2, CIMIP7,
SUCNR1, TAF1A, COX8A, PDPK1, MTERF4, TAS2R7, GANC, PXDN, SF3B5, LRP12, NPRL3, NOXRED1, OPN1MW3, PKM, COL28A1, RFPL4B, OR52E4, PATE3, CNOT6, MAPRE2, RIPK2, TMCO2, SAAL1, TMEM207, OR5K4,
XCR1, MACROH2A1, UGT1A7, ZNF233, PDZD2, SLC34A2, DMRTA1, PRICKLE3, OR2Y1, RMDN2, OR2W3, SSPN, KANSL1, SLC16A11, POGZ, KPRP, TMEM179B, SELENOP, STMN2, PCDHGA10, PCDHA8, MEF2C, ACOT13, PLA1A, NLRP9,
SELENBP1, MAGEB18, OR6C65, OR10X1, UCHL3, PDZD9, TMEM230, GIMD1, OR10G2, PHF6, ACOT1, CTSO, DDX59-AS1, MIURF, LSM8, SERPINA5, SERPINB13, GLMN, CYCS, TMT1A, UBA1, MOB1A, MTHFD2, LIPH, IL33R,
GIMAP1, JCHAIN, KIAA2013, DCLRE1C, NLRP5, NDUFA2, FGFR1OP2, SEC62, FKBP8, SEC16B, PABPC3, PRXL2C, COPS3, SUPT20HL2, RBIS, OR6C2, SERPINA2, ZKSCAN4, CAV2, OR3A1, SEMA3E, FAM237A, RAG2, IL11RA, CEACAM18,
MRPL19, HRNR, KHDC1L, DNASE1L3, ZRANB3, OR11G2, SAXO1, PTPN9, NAT8, OR4E1, CPA2, SGCG, COL3A1, BGLAP, RETNLB, ALDH4A1, ASDURF, RORA, TRPC5OS, HROB, CWC22, TLN2, TARS2, LPCAT1, THOC5,
FBXW9, ELOA, PLN, KCNH7, RPL38, DHTKD1, DNMT1, CPXCR1, HKDC1, HEMK2, OR4K5, HAUS6, KIAA1210, OR4L1, VSIG2, GPR65, FCSK, PLEKHS1, OR4S2, PSD4, RAB33B, SEMG2, CROCC2, BFAR, PTRHD1,
H2AP, COX7B2, M6PR, SARAF, NDUFB11, PSMB1, TBP, NDRG3, PECR, TMEM169, TEAD2, NUBP2, CHRNA1, ACKR1, SOAT1, SH3RF2, NVL, ALKBH8, ATP6V1G3, OR10AD1, SPARC, RAD51, FRRS1, PTPRQ, TAGAP,
ARF5, PNLDC1, PSMD2, UBE2V2, ANKRD31, RPGRIP1, SLC2A12, TOMM20L, DTHD1, DYNLT1, BLOC1S5, TMEM70, ACOT4, NCAPG, PCDHB3, MYH8, RYK, SNRPN, SDC4, MYH10, HDAC9, LZTFL1, LPL, AMTN, CLDN20,
NLRP12, GABRR2, KCNJ13, SLCO1B1, SLC15A2, PBLD, CPA4, ZKSCAN7, R3HCC1, PRPSAP2, CCL27, NANOS2, OCEL1, PRLH, SLC37A1, SPINK14, INTS4, MRPS15, HBZ, TMEM54, OR6K3, PMEPA1, SERPINB2, SCART1, VNN1,
ATP9B, PRSS58, ZNF879, ACE2, SAMD3, AGXT, ATAT1, NDE1, IL36R, SCPEP1, CD70, PAM16, VRK1, NDUFS5, STK35, RSRP1, UBXN4, H2BC15, TPGS1, TAC4, ABCC2, TSG101, DEUP1, FUNDC2, MSANTD1,
KCTD4, TMEM161A, MOSPD2, GPR50, ZNF558, PCDHA1, TPD52L2, TEX47, TTC32, NFKBIZ, SLC13A1, CD300C, OR4X1, OR8B3, ZNF892, OR8U3, BOLA1, H2AC21, PCDHB9, HACD2, HIGD1C, OR4F6, TMPRSS11A, FSHB, PFDN1,
HPSE, TMEM212, PRDX5, METTL2B, GK5, PGAP1, CD101, MTAP, UQCRFS1, OR6C6, DYNC2LI1, OR10G6, TAF1D, METRNL, COX5B, ATOH1, NUPR1, WDR24, PCDHGA4, MRPS34, ABI3BP, MADCAM1, OGFR, OAT, GPER1,
RSU1, PHYHD1, PCDHB7, PARD6G, GPR143, GTF2IRD2B, DNAH7, ZNHIT3, OR6S1, RNASE10, CNDP1, RINL, ANXA10, TM9SF2, SEPTIN6, CYP2E1, EXOG, NME8, HELQ, MRPS18C, H2BC5, CPQ, FANCL, OR6C76, KRT6C,
CPNE1, PP2D1, TULP2, TTLL13, PEX26, LRGUK, EIF2AK2, GINS3, RIMBP3C, REM2, ZMPSTE24, USH2A, IL36RN, RPL6, PKD1L3, MYLK4, VPS41, ZNF282, MIB1, HEXIM2, KLHL27, FABP9, STIM2, LMOD2, REXO1,
TBC1D8B, ACKR3, UCMA, ABCB11, ZC3H8, CCDC28B, OPRD1, RAB27B, CCDC120, KRTDAP, PROCR, UBD, SCRN2, ATP6V1B2, OR6K6, TEX26, LITAFD, OR13A1, LTO1, MAP2K5-DT, OR4N5, DMTF1, GPNMB, DOCK1, DSCAM,
POM121L2, SRP19, PLPPR5, OR2T1, TEX38, RASSF6, POLK, CYB5R1, GP5, GPR141, CDK7, TRUB1, CHRNA5, TBATA, FGL2, ZNF638, OR4A47, CNBD1, FBXO17, LIG4, ABHD13, NR3C1, HMOX2, GPR52, RXFP1,
OR13C3, PBK, CCDC172, KRABD1, IL2RB, MTNR1A, CYB5B, SUB1, RBMX, XKR5, LALBA, DSPP, TMEM45A, MBOAT4, TMEM39A, YIPF7, TLR3, CFAP418, XRN2, WDR74, CDON, PCDHB12, SEPTIN14, HID1, IL13RA2,
MMP16, CARM1, LMTK3, POLR1E, COLEC11, MRPL13, CISH, CCDC22, PLSCR1, EIF4ENIF1, LANCL2, ADAMDEC1, OR51I1, C1R, ARL14EP, TDP2, CLRN3, GCG, SPINK9, OR5D16, IL18R1, ACOX2, LRRC58, PIGN, BRCC3,
PECAM1, HNRNPF, CCDC13, SH2D1B, PRPF8, LRRC10, CCDC93, FGB, GOLT1A, NAA20, SERF1A, MMAB, TIMM22, BHMT, CES5A, CKS1B, MX1, OR1D2, SLC14A2, MALRD1, NECAP1, HLA-DOB, TEX11, UBE2G1, VPS11,
NEDD8, GMPR2, ABHD16A, COL4A6, MIOX, GUCY2F, SLC67A1, SERPINB1, VIT, TRAF3IP2, CEP112, PTN, DHRS7, ELMOD3, RETSAT, TERF1, RHOBTB3, ING5, WDR5B, GET1, GAL3ST3, AMBN, ADAM29, GPT2, IFIT1B,
POFUT3, SLC17A3, OR7A17, UFL1, RHAG, ARHGAP28, KASH5, TKTL1, TANGO6, ENG, NTS, DDIT3, OR4C45, ISL1, OR2A2, KCTD14, PCDHGA6, BSPH1, CHN1, SPATA31H1, OR4K1, OR51A7, PIGC, TGIF2LY, DDX24,
UBAP1L, ARL9, ZMAT2, NADK, OTOGL, RPL14, PCLAF, SPINK7, PYGL, ZNF488, CLEC1B, STX12, SLAIN2, CA3, OR52E6, CTSW, BRMS1L, KARS1, DEFB132, CCDC181, PGAM4, FCRLA, NHERF4, GLIPR1L1, KIF20B,
GPR157, DHDDS, TACR3, IFNK, FAM8A1, SYSRN, REEP4, TRIM59, TMEM270, GPA33, TRIM13, CTAG1B, GARIN4, DSG1, PCDHA5, TSPO, PMCH, OR51Q1, DNAJC5G, KLHL4, GALP, PINX1, ARHGEF2, MMP27, SNRNP200,
OR6K2, NHLRC1, TLE7, DEGS1, SLC22A13, CLPP, NANS, RTCB, FYN, CYP1A1, ZC2HC1A, RTP1, OR4K2, OR2V2, SCN10A, ARL2BP, CR1, SPINK13, OPN1SW, EHBP1, IFT70B, PZP, GFRAL, GPSM2, LPCAT4,
ARID5A, ABCD4, CHIC1, NEFL, LUZP1, SIPA1L1, TMEM139, ASB8, INSYN2B, MED13, ADAT3, PTRH2, USP44, PIGG, SLC22A14, OR2A14, POLR3C, RNF115, RNASE6, OR11H4, ANKRD55, PTDSS1, OR5M1, PDIA3, CATSPER2,
TRDMT1, NDFIP1, UNC119, LGALS14, MED4, BRIP1, AUNIP, PLPP6, GNAT3, TMC7, SPATA31G1, EBAG9, ZNF263, ANTXRL, SFTPA2, FAN1, CIMIP4, SNX24, TSEN15, ANKFY1, GALNT9, FIBP, MRNIP, CREB3L3, MYBL1,
UFSP2, POLD4, PLA2G2C, PHKA1, CNRIP1, HTR2B, RBM10, KHDRBS2, PPP1CA, OR51E2, OR51C1, COL27A1, LENG8, RRP12, FHL2, KCNJ1, RNF19A, RRH, CFAP126, SLC38A1, DNAJC19, TMEM200A, LRRTM4, RIMKLB, GLIS3,
ARHGEF33, CARMIL2, ZDHHC5, STAP1, FAM53C, KDM2B, RNF17, RAN, XPC, LSM3, DMXL1, CTRB1, GIMAP5, GJD4, TPD52L3, OR2D2, EIF3E, DDX39A, ROBO3, NUP62CL, EGFL7, IPO7, BANF2, FBXO27, CLPS,
PCDHGB6, N4BP2, NUSAP1, ADAM7, EIF3CL, NLRP10, USP32, KYAT3, OR4A15, SAR1B, SEC24A, SERPINI2, RPS13, NR1D1, NOTO, GDF10, EXOSC10, PPP1R26, ITGBL1, CCDC74A, SPC24, RHCE, MGST2, INTS8, ZNF160,
COG6, NSD3, C3AR1, NIPSNAP3A, FBXO40, LRRIQ4, CPAMD8, THOC2, SLITRK1, TADA1, OTUD5, CCDC106, ZNF865, TIFAB, AIF1, CD86, SKA3, MRPL57, KIF13B, SMIM40, RCC1, TNFAIP6, MTERF1, HSD11B1, PMEL,
PDE6D, ATP7B, TRAPPC3L, SPAG1, MRPS10, UEVLD, FOSL1, OR2K2, C4A, CEP250, COX11, STXBP4, SLC2A2, CD247, IFNB1, COCH, ANAPC5, SYCP1, EIF4A2, LYPD6B, SPIDR, GZMK, MRPL3, SPG11, LRR1,
SPECC1, DNAJC5B, ZNF143, PCP4, COQ8B, FNBP4, ERRFI1, ATP6V1E2, GAPT, ACOT6, TEX19, SETBP1, FGF9, TTPAL, ZNF420, RAD51B, RTEL1, ZMYM1, ZFP2, DOHH, LAG3, NUFIP2, CEP126, PAX1, RBKS,
NOL8, ADIG, HSD17B10, MARCHF2, FMO4, REP15, MTLN, CPSF6, OR51G1, ATP13A4, MPP4, WASHC4, IL17D, SLC27A2, SNX8, SOCS6, TGDS, GTF3A, FAM169A, ZNF449, RFXAP, TAF1C, GRIN2D, PI4K2A, OR5I1,
CENPO, TIAM2, PHLPP2, ZNF507, GJA10, MED29, FAF1, KSR2, SRSF10, DTWD2, PRSS27, MECR, SNX11, LYPD4, CMA1, VCAM1, CMTR2, KCNA10, PLPP5, MBD3L1, HFE, BMP10, TAF5, CTDP1, ZNF8,
NPVF, MPC1L, TAAR9, PARVG, KCNJ10, MTRR, FASTKD3, ISCA1, CLDN10, RPTOR, ABRACL, FANCI, ASCL3, ZZZ3, FABP2, CALHM6, SGO1, MUSK, ACTRT2, CAPNS1, SUFU, MMD2, FZR1, MRPL49, CTNNBL1,
PWWP3B, COPS4, SPMIP2, CDK5, TAF9, RAD17, SLC30A4, CTSC, AQP12B, ABCC1, SRBD1, CHAMP1, FSD1L, SLC15A3, CRISPLD1, BST2, ACKR2, LIN7C, XPOT, RHOBTB1, UPK3A, MS4A13, NUP160, UBXN6, MARF1,
KLHL24, FER, RIOX2, RGS21, UBXN7, TM7SF3, MED21, GSTK1, KRTAP13-3, SFT2D2, HBS1L, CASP7, GFM2, NSA2, MSS51, PDE1A, RBBP5, KLHL13, ST6GALNAC4, CA1, SLC19A1, SRCAP, PCCA, PAQR3, AASDHPPT,
ANAPC7, HLA-DOA, APMAP, KRTAP3-3, SUPT4H1, NDUFS4, NFKBID, FAM114A1, CORO1B, KIF4A, TMEM218, TM2D1, PPP6R2, NOP58, TMEM41B, FLG2, PIGH, RNF148, SNU13, FPGT-TNNI3K, FNDC7, CCKBR, CCNG2, UTS2B, HSD17B4,
PPP1R3C, KRTAP13-2, CMTM3, SFT2D1, DBR1, ATP1B4, UBE2L5, TNFSF15, TPP2, RNF224, MTHFSD, CCDC169, ACAA1, CCDC200, KLF17, KLHL32, CPNE2, MEIOB, NDUFB5, PCDHA11, CDC6, BPIFB6, PCBD2, MRPL23, ZC3H15,
DNMT3B, B4GALT3, ELP3, ZCCHC12, MS4A14, CSNK1E, POLR3E, SEPSECS, SNAPIN, RAB33A, ACTR5, TRIM50, RPL22L1, PLS1, TGIF2, APBB1IP, ZC3H12B, BMP3, PALM, DPP10, CUL3, NPC2, ISCA2, ZNRD2, PEX11G,
NUDT5, CDC123, SNRPE, ZNF570, AANAT, DSG4, SNRNP27, SEMA3A, PSMA5, ZRANB2, GEMIN8, FAM133B, TMEM17, LRRC43, IL31, NOL12, SMIM8, BNIP3, SSR1, RDX, ZC2HC1C, CISD1, MCTP2, OR51G2, EIF4G1,
TLR8, DEFB113, HUWE1, SRMS, HOMEZ, SGIP1, ADRA1A, ANAPC13, MAPK8, FAM107B, MYH1, RETREG1, FMR1NB, ANKS4B, TAS2R39, PLA2G1B, PRR15, OR11A1, TMEM35A, XIRP1, POLR1B, ZNF652, GREP1, RPL27, SYS1,
PI16, ZBTB20, MMP13, VDAC2, KRTAP5-11, ZBTB24, HPS6, OR6F1, ECT2L, ABT1, AS3MT, IFT56, DCTN4, CLEC12A, DRC7, RPGRIP1L, FTO, CD200R1, NUTM2F, N4BP2L2, BCHE, RPF2, TOMM70, CXCR5, SERPINA6,
OGN, FCN1, TFF2, FA2H, ASPDH, PCDHB14, CCDC34, RPEL1, KHDC3L, PEX6, RFC2, AAR2, HAUS5, DNAAF10, SUPT5H, LSM10, APOA4, BABAM1, ADCK5, GOSR1, SPTSSA, ATF6, HACE1, NQO2, TTC14,
TIPIN, CTLA4, NANOS3, ALPP, ANXA13, SPATA17, DCAKD, GPRC6A, LAPTM5, TGFBRAP1, HNF1B, ASAH2, GATB, AIF1L, OR5AP2, SLX1A, BOLA2B, CHMP7, PALLD, DUX4, TM9SF4, LRRC74A, ANGEL1, CDH4, SAXO5,
GADD45G, NUDT1, RPAIN, NUP88, BBOX1, POU2F3, MNAT1, YPEL5, KRT36, SAA4, KCTD5, KANK3, HIF1AN, LMTK2, ZFPM2, PCDHA2, KRT33A, OIP5, FOXC2, PHKA2, SRRM3, DIPK1C, MELK, SCARA5, BAG3,
PHEX, SEMA3D, DAPP1, SH3BGRL, PLA2R1, FTSJ1, OTOG, SPINK4, AOX1, SPTBN4, BLVRB, DEFB115, CCDC60, TJP2, PDS5B, DCLRE1A, NHLRC2, PIGT, ROMO1, ACAD10, GOLGA8G, CSNK2A2IP, ARTN, PIGS, CHRNA2,
PMS1, ORMDL1, COLEC10, ADGRD1, SPRYD3, STPG2, UBA2, ECHDC1, HAO1, DACT1, MMP7, MTRF1, POSTN, SPDYE21, MRPL16, P2RY13, WT1, RIC3, TFF1, MTA2, C1GALT1C1, MMP12, CUL2, GATAD1, ORM2,
OR9G9, FAM227A, CDK5RAP2, GRAMD4, TAFA1, OR51B4, APOC4, DPY30, RIMOC1, FAM53A, TMEM242, MAN2C1, YPEL1, ASCC2, KRTAP7-1, SPATA6L, IL24, ZNF121, OR4E2, PGGHG, ISOC2, MPG, RRAGB, SCAF1, GLDC,
ANXA11, LIPF, SLC5A12, ANGPTL3, OR52B4, INSRR, NME7, NOX3, FRMPD3, PDCD1, ETV1, MRPL45, ARHGEF11, NUP107, GSTP1, OR56B1, COA4, MTMR2, TALDO1, RASSF10, RAB3A, TBC1D12, SEMA6A, TUBGCP3, KPNA1,
DBX1, VHL, ARMC12, NODAL, CERKL, NEUROD1, CCDC134, MMP8, MAPKAP1, SLC30A10, G2E3, USP2, LYSMD3, TPK1, CD24, FYTTD1, MTERF2, RAD21L1, TESK1, UACA, DRP2, YJU2, TAAR2, WDR45, IRF4,
TNFSF10, PEX12, FABP6, UNK, IL2RA, TMEM87A, BCL2L15, WBP2NL, PPP1CC, CLCA1, TP53, WRAP53, PSMA4, PDCD1LG2, ENOX2, PHYHIPL, DYRK4, TCP1, GPR174, FAM131C, ZNF329, TMPRSS15, TCEAL8, RBM7, IFIT3,
DLC1, PNPLA8, LAIR1, MTF2, ZNF524, SACK1F, GFPT1, GMNN, PTTG1, ZNF770, WNT8B, KIF2C, RNF138, DDX56, ANKDD1B, DDN, DLEC1, SIRT6, CYP4F2, SLC27A6, NRDE2, RBM47, RRS1, KRTAP26-1, GALNT5,
NPPC, THOC7, TOX3, KIF23, LIPT1, TMEM115, HEATR5A, SLC39A2, BAAT, RIOX1, OR2AT4, TMEM174, SUSD2, MKNK2, ATP13A3, KLK6, ATMIN, OR4D11, ERICH3, LDHD, KIFAP3, NRXN1, JKAMP, TIRAP, SRPRA,
ZBTB32, ZNF579, TMEM183A, SCGN, ABCB5, PARM1, SERPIND1, PRDM14, GRIPAP1, IQCK, NDEL1, LRRC19, APOM, PSMD11, NDUFA3, SLC25A43, ADD3, OR2AJ1, SLC7A2, PDIA4, PID1, SEZ6, APOBEC4, PIK3C3, KTN1,
KICS2, FRMPD4, ELAC2, TXNIP, TXNL4B, DHX38, ITIH2, BTBD6, SEMA3C, HEBP1, FAM234B, COPS6, LZTR1, FYB1, ZNF800, OTX2, CDRT4, MNS1, OCRL, EFCC1, ANKRD22, SPMIP6, CYP27B1, PLRG1, RGS20,
PIGY, PIK3C2B, KRABD3, GLI3, OR51I2, PCMTD1, PMPCB, OLR1, TYR, SIX5, OR9G4, TNFRSF19, UBA3, FOXN2, ALDH3B2, ST3GAL4, CHCHD4, TFAP2B, SLPI, HNF1A, GLB1L3, NOP53, EIF2B5, EPC1, LDLR,
CRLS1, XRCC5, SLC3A1, TSR2, NUP155, ZC3H6, UGT2A1, MRPL10, LRRC46, MAP2K2, OR2T8, SMC4, IFT80, MGAT4C, SUN5, CEP152, CXCL17, ASZ1, PKLR, SCN4A, CLEC1A, FKBP5, EGR1, AMBRA1, NDUFB6,
IGFBP4, RERGL, UBQLNL, N4BP2L1, HDAC4, CDH5, FOXN3, CLEC18C, ARIH2, TMED7, GGPS1, NR0B2, KIF6, NOAZFP, LRRC20, NUTM1, CNEP1R1, SLC25A34, KIF13A, GNS, TRAPPC8, ALG2, DCST2, ARMH2, NR2C2,
PLXDC1, A2M, FDCSP, CBLN4, ENAM, FUT8, TAF2, OR6B1, WDR70, GRB14, RSBN1L, DBNL, ZKSCAN1, DNAJA3, VASN, PUS7L, DYNLT2B, COASY, MYADM, PRKCG, RBM33-DT, SPAM1, HAS2, OR10H3, GOSR2,
DCN, RBBP9, FAT3, PCBD1, RPL35, NOL6, IFT43, TERF2IP, DESI2, KLRD1, SDHAF1, PNKD, SH2D4A, VSTM2B, CTSS, DAAM2, ANKRD42-DT, DNAJC17, FBXL18, HIVEP3, HSD17B11, ACBD5, GORASP2, TMEM38B, FKBP3,
SRCIN1, PCNX1, CCDC30, CEP57, ATAD1, PCDHGA7, CD55, IL21, ARL10, MCAT, ZNF296, DCX, MAP3K6, ARHGEF5, PPIG, DDX23, PSMD13, SIRT3, AKAP5, NLRP14, UNC50, COA5, FGF16, TEKT1, CHCHD2,
ANKRD45, GINM1, PPIL4, CNDP2, ALG3, EEF1AKMT4, NR5A2, MS4A5, TUBGCP4, AGBL4, NMRAL1, TRIM22, ATP6AP1, KXD1, ETV3, ADGRL4, UGT2A3, PEX2, ORC5, XRCC6, UGT1A3, SLC68A1, OCIAD2, RIGI, ATG2A,
EYA3, RNPC3, ABHD12B, ITGAE, SLC16A1, CCL7, ENO1, SCD, SRI, TMEM126A, PGLYRP3, TRPV2, SERPINA10, LARP7, MAPK3, IRAK1BP1, ATP6V1E1, SPIN4, SMIM10L1, SPMIP10, FBXO34, ATOSB, SRGN, SPNS1, LRRC9,
PDGFRB, PXMP2, DDX19A, PYDC1, RIDA, FN3KRP, MPV17L2, STIMATE, FASN, C1QTNF7, NAGS, IL1R2, NDUFAF3, DCBLD2, MYO7B, ABCA6, MSRA, LCN8, SKA1, VPS39, MOCOS, CDC37, CLEC6A, RD3L, PSMB6,
BTN3A1, POLE2, THEMIS2, TATDN3, PIK3AP1, PRXL2A, MINDY4B, FAM216B, DDX52, BMP5, KY, SLC12A1, OR6B3, ZAN, ERICH6B, PCDHGA9, FAM151B, OR10J5, MAPT, DROSHA, LUM, MBOAT7, ZDHHC4, WNK3, OPALIN,
CLEC16A, CD96, SOX2, TEFM, KLHL14, SNX1, CIAO2A, PUSL1, ACAP3, SPATA31D4, RPL15, CFAP299, APOB, FTH1, DNAJC5, ITGB2, PDGFD, SLC10A2, CALCR, LRRCC1, TCEAL9, RHCG, SLITRK6, MOCS1, OTOR,
VAMP4, PUM2, COX20, USP8, MTM1, PFDN4, MFSD12, H2AC1, PCDHGB2, GTF3C3, KDELR2, TMEM82, UFD1, TLE2, EXPH5, GABARAPL1, SPNS3, MED10, LDHC, CDC40, TSPYL5, FRAT1, KBTBD12, MS4A18, INTS5,
SAMSN1, ABCC12, TFEB, SMCO3, SOS1, PIWIL1, ABCB1, MARCO, NIF3L1, TDO2, GTF3C2, PPP1R37, HTRA1, SPINK1, RGS22, TFAP2D, SEC11A, RIC1, SRP14, TPTE, EIF2AK4, AQP8, CLK4, COL23A1, ERAP1,
SENP5, CDK16, ERICH5, TUB, PEX13, PUS10, UMOD, METTL5, ASPRV1, UCHL1, MED30, PDAP1, GNAS, MRPL37, RALB, TRIM38, JOSD1, TRIM32, PTPRC, SOFU1, SRSF4, OR6C74, ADRA2A, FCRL1, MRS2,
PEMT, CENPK, TNFRSF10D, BARHL2, IL4, SLC9A3, HOOK2, AK2, BPIFB4, APCDD1, MICU2, SMIM31, LYZ, TMEM42, STRADA, TMPPE, GLB1, RIOK2, KALRN, TRH, ST3GAL2, RGS4, ACSL5, CSTL1, MYO1E,
SHFL, ATP6V0E2, TMEM126B, TNNI3, CEACAM19, IPO9, NICN1, CEACAM21, IZUMO1, MGAM2, ARMH4, MEGF10, MYO7A, KIF4B, PTPRA, HNRNPC, FIBIN, DRD4, MED7, GP1BA, MANBAL, PYGB, PMM2, TMEM186, EPS8L3,
NCKAP5, ZNF428, RLIG1, TMEM145, BROX, BCL2L12, CRB1, MAD2L1, BEX3, TP63, TEX10, AMELX, LMAN1, PCDHGC3, LPIN2, THUMPD1, BEAN1, TMSB10, SLC4A1AP, RHOG, PACSIN1, CSMD3, MAGEB5, ZNF519, BCL7A,
IAH1, MRPS24, AADACL2, TAF9B, RAD18, SLC4A1, ZBTB18, FCER1A, BAHCC1, PAPOLB, SYT8, FLT4, SUMF1, TMEM184C, CMPK2, OR10V1, IDO1, SNAI2, DCTN5, PALB2, UXT, RNF128, NEUROD6, TTI2, SCUBE2,
DPH3, ELP2, LPP, SFMBT2, HSF2, RP9, RTN2, TTC34, PNISR, EDC3, PARP9, GLRX, TAFA2, MOGAT2, DMAP1, PPEF1, ACRV1, CNTN6, MIMS2, GSTM3, BRIX1, FSTL1, NSMAF, FFAR2, KMT5C,
TRAPPC9, PCDHA9, BORCS5, OR4F29, CD209, SLC29A3, RBBP8NL, SETX, KCNS1, CHD8, LILRB5, FBXO47, OOSP1, PMFBP1, PCSK1, MOK, BIK, MPEG1, TMPRSS3, GP2, TPCN2, ZNF280D, TMOD1, RASL12, CFAP20DC,
USP6NL, SPOCD1, KRI1, RAB36, LIPM, SEMA4F, KMT5A, ZNF598, FGF7, CD37, SON, BLMH, IL17F, OR4Q3, SPATA16, NRP2, PCDHGA2, PRUNE1, SERPINA1, CFAP43, ITPRIP, GFRA4, HBE1, CCN5, TIA1,
HP1BP3, OR2I1, TMEM154, B3GALNT1, VPS37A, IPCEF1, MTMR11, SARNP, LIPI, RIMKLA, RFX5, OR52A5, CASD1, RTL9, ZNF281, TMEM106B, PPP1R36, MPZL1, ACKR4, UPK3BL1, SLAMF6, NEUROD4, ERICH2, RFXANK, PHF24,
CDK17, RPP38, PCDHA10, EEA1, CIDEC, TWF2, UQCRB, MS4A8, PLAAT5, TMEM59L, ITM2C, LZIC, NMNAT1, MCPH1, ADRB3, PCDHAC1, PDE1B, LY6L, KBTBD8, NLRP1, KCNK18, MINDY4, OR10D3, SCGB3A1, TMEM101,
SPPL2A, SPTLC3, TMEM200C, YES1, MTERF3, LHPP, IFFO1, TRIM6-TRIM34, DIXDC1, ALDOB, IFI44L, MRPS17, TMEM33, RUFY2
